# membrane raft

Organism: Sus scrofa
Source: Gene Ontology annotations
Aspect: cellular component
Evidence codes: IBA biological aspect of ancestor; IDA direct assay; IEA electronic annotation; ISS sequence or structural similarity

Any of the small (10-200 nm), heterogeneous, highly dynamic, sterol- and sphingolipid-enriched membrane domains that compartmentalize cellular processes. Small rafts can sometimes be stabilized to form larger platforms through protein-protein and protein-lipid interactions.

Genes annotated directly (13):
- ICAM1 (intercellular adhesion molecule 1): colocalizes with, IEA
- AHNAK (AHNAK nucleoprotein): colocalizes with, IEA
- MLC1 (modulator of VRAC current 1): located in, ISS
- FAS (Fas cell surface death receptor): is active in, IBA | located in, IEA; ISS
- CD244 (CD244 molecule): is active in, IEA
- PRNP (prion protein): colocalizes with, ISS | located in, IEA
- ABCG2A (ATP binding cassette subfamily G member 2A): located in, ISS
- IL6ST (interleukin 6 cytokine family signal transducer): is active in, IEA
- FYN (FYN proto-oncogene, Src family tyrosine kinase): colocalizes with, IEA | located in, IEA
- CD44 (CD44 molecule): is active in, IEA
- GJA1 (gap junction protein alpha 1): located in, IDA (part of cumulus granulosa cell) PMID:19228792
- GHSR (growth hormone secretagogue receptor): located in, IEA; ISS (part of T cell)
- GPC1 (glypican 1): colocalizes with, IEA | located in, IEA

Genes annotated directly: located in, IEA (102):
A0A287AE00, A0A8W4FDY7, ABCA1, ADAM17, ADCY8, ADGRG1, AKAP5, ARC, ARID3A, ARID3C, ATP2B4, BACE1, BTK, CARD11, CAV2, CAV3, CAVIN1, CAVIN2, CD48, CD79A, CLIP3, CLN3, CTSD, CXADR, DLL1,
DPP4, EEIG1, EFNB1, EMP2, EPHB1, FAIM2, FLOT2, FURIN, FYB2, GPRC5B, HPSE, HYAL2, I3LV60, IKBKB, ITGB1, JAK2, KDR, LAMTOR1, LAT2, LCK, LOC100511343, LRP6, LRRK2, MAG, MALL,
MYO1C, NPC1, NPHS2, NTSR1, OLR1, ORAI1, PDPN, PGK1, PI4K2A, PIKFYVE, PLCG2, PLPP3, PLSCR1, PODXL, PPT1, PSEN1, PTPRC, RAB5A, RAP2B, RFTN1, RTN4R, RTN4RL1, RTN4RL2, SERPINH1, SGCA,
SHH, SLC1A1, SLC2A1, SLC2A4, SLC6A3, SLC9A1, SMURF2, STOM, STOML1, STOML2, STOML3, STX12, SULF1, SYNJ2, TAOK3, TEK, TLR1, TLR2, TLR6, TNF, TNFRSF11A, TNFRSF1B, TNR, TPP1, TRAF2,
TRPC4, TRPM8

Genes annotated directly: is active in, IBA (5):
CBL, CBLC, DLC1, NFAM1, THY1

Genes annotated directly: is active in, IBA | located in, IEA (6):
- APP (amyloid beta precursor protein)
- CD24
- CD4 (CD4 molecule)
- CLN6 (CLN6 transmembrane ER protein)
- PAG1 (phosphoprotein membrane anchor with glycosphingolipid microdomains 1)
- TNFRSF1A (TNF receptor superfamily member 1A)

Genes annotated directly: located in, IEA; ISS (6):
PECAM1, ITGB2, CAV1, KCNE1, TGFBR2, TGFBR1

Genes annotated directly: located in, ISS; IEA (7):
BAALC, CD1.1, FLOT1, KCNQ1, PLPP1, PPP2CA, VDAC1

Further genes annotated to more specific terms (52):
- ADD2 (adducin 2)
- ADRA1A (adrenoceptor alpha 1A)
- ADRA1B (adrenoceptor alpha 1B)
- ADTRP (androgen dependent TFPI regulating protein)
- AQP1 (aquaporin 1)
- CALHM1 (calcium homeostasis modulator 1)
- CAVIN3 (caveolae associated protein 3)
- CAVIN4 (caveolae associated protein 4)
- CD177 (CD177 molecule)
- CD8A (CD8 subunit alpha)
- CDH1 (cadherin 1)
- CDH13 (cadherin 13)
- CDH15 (cadherin 15)
- CDH2 (cadherin 2)
- CTNNB1 (catenin beta 1)
- EHD2 (EH domain containing 2)
- ENTPD1 (ectonucleoside triphosphate diphosphohydrolase 1)
- EZR (ezrin)
- F2R (coagulation factor II thrombin receptor)
- FXYD1 (FXYD domain containing ion transport regulator 1)
- GDPD5 (glycerophosphodiester phosphodiesterase domain containing 5)
- HAS2 (hyaluronan synthase 2)
- HCK (HCK proto-oncogene, Src family tyrosine kinase)
- HDAC6 (histone deacetylase 6)
- HTR2A (5-hydroxytryptamine receptor 2A)
- IRS1 (insulin receptor substrate 1)
- KIF18A (kinesin family member 18A)
- LCP2 (lymphocyte cytosolic protein 2)
- LIPE (lipase E, hormone sensitive type)
- MAPK1 (mitogen-activated protein kinase 1)
- MAPK3 (mitogen-activated protein kinase 3)
- MAPK4 (mitogen-activated protein kinase 4)
- MS4A1 (membrane spanning 4-domains A1)
- MYO1A (myosin IA)
- NOS3 (nitric oxide synthase 3)
- PACSIN2 (protein kinase C and casein kinase substrate in neurons 2)
- PLPP2 (phospholipid phosphatase 2)
- PLVAP (plasmalemma vesicle associated protein)
- POPDC1 (popeye domain cAMP effector 1)
- PRKAR1A (protein kinase cAMP-dependent type I regulatory subunit alpha)
- PRKAR2A (protein kinase cAMP-dependent type II regulatory subunit alpha)
- PRTN3 (proteinase 3)
- PTGIS (prostaglandin I2 synthase)
- RANGRF (RAN guanine nucleotide release factor)
- RECK (reversion inducing cysteine rich protein with kazal motifs)
- SCARB1 (scavenger receptor class B member 1)
- SKAP1 (src kinase associated phosphoprotein 1)
- SMO (smoothened, frizzled class receptor)
- SMPD2 (sphingomyelin phosphodiesterase 2)
- SRC (SRC proto-oncogene, non-receptor tyrosine kinase)
- TRABD2B (TraB domain containing 2B)
- TREM2 (triggering receptor expressed on myeloid cells 2)

Identifier: GO:0045121
Synonyms: lipid raft
Parent terms: is a membrane microdomain
Child terms with annotated genes: plasma membrane raft (75)
